HCMV Early Events
Homo sapiens, Enrichr library Reactome Pathways 2024

Set type: genes taking part in a curated pathway
Resource: https://reactome.org/download-data

Genes (205):
EGFR, H2BC17, US23, RPS15, H2AC18, DUT, UL99, H2BC3, HDAC3, UL21A, TRIM28, AAAS, H2BC12, NUP155, UL97, PCSK1, CBX1, H2BC1, US34, NUP93, UL71, H2AC20, TUBB4A, H2BC15, RL1,
RPS29, UL98, UL44, H2AC6, DAXX, SCP, TUBAL3, GB, NUP85, H2AC25, RPS11, NUP153, US18, TUBA4A, RPS18, DYNC1LI1, H2BC14, H2BC5, NUP43, DYNLL2, PML, TUBA3C, NCOR2, UL124, UL131A,
NDC1, DYNC1I1, TUBB2B, UL47, UL38, RL11, UL95, RPL10, GN, UL17, H3C15, RPL4, CREB1, EZH2, TUBB2A, H2AC1, CD46, HELI, NUP88, NUP37, DYNC1LI2, RNA4.9, IRS1, RPS16, RBBP7,
US27, UL102, NUP188, UL27, USH2A, UL37, TUBA4B, TRX1, TRX2, RPS3, US22, H2BC4, SEH1L, H2BC18, UL74, PCSK2, UL79, TUBA1C, GL, RPL26, TPR, POM121C, UL122, UL34, H2AC14,
H2BC11, RRM1, DBP, GH, UL43, UL130, UL138, US28, RAE1, HH5 STRAIN MERLIN COMPLETE GENOME, TUBB4B, H2AC4, UL82, TBL1X, H2AC12, TUBA1A, UL26, TUBB3, H2BC13, UL114, NUP210, ELK1, NUP54, RPL23A, US20,
UL111A, UL88, UL54, US26, UL76, RPS15A, UL94, UL104, UL25, UL112/UL113, SUZ12, H2AC21, H3C8, TBL1XR1, NUP160, TUBA8, UL133, TUBB8B, CVC2, TUBB8, DYNC1I2, RPS23, NUP62, UL32, PPP1R3A,
UL123, UL83, NCOR1, EED, RBBP4, UL36, TUBB1, RPL13A, NUP50, DYNC1H1, H2BC21, NUP205, US30, RANBP2, US24, TUBA1B, H4C1, GPS2, CVC1, UL78, UL103, POM121, UL96, RL10, NUP42,
UL35, H2BC26, DYNLL1, US33A, RPS14, NUP98, NUP133, NFKB1, TUBB6, RPL11, NUP107, UL119/UL118, TUBA3E, UL69, UL132, H2AC7, UL48, UL84, H2AC11, TRS-TGA2-1, US34A, ITGB1, NUP214, RPS20, NUP58,
SEC13, US16, H2BC9, NUP35, RPL12
